Breast_Orsetti04_32genes
Homo sapiens, GeneSigDB

Table 2 Thirty-two genes with reduced RNA expression levels mapping in the smallest regions of losses.

Tissue: Breast
Study organism: Human
Platform: Custom cDNA Array
Source paper: PMID 15374954, Table21

Genes (23):
KRT20, RAMP2, KRT19, SMARCE1, TOP2A, CAVIN1, NMT1, NME1, GRN, IGFBP4, TUBG2, JUP, STAT3, SLC4A1, CA10, STAT5B, TUBG1, KRT15, KRT13, KRT14, ACLY, TOM1L1, UBTF
